microRNA set: MRPS16
Species: Homo sapiens
Database: miEAA, NPInter mature

microRNAs (31):
- hsa-miR-33a-3p
- hsa-miR-380-3p
- hsa-miR-186-3p
- hsa-miR-578
- hsa-miR-362-3p
- hsa-miR-500b-5p
- hsa-miR-1283
- hsa-miR-3157-5p
- hsa-miR-888-3p
- hsa-miR-548d-3p
- hsa-miR-31-3p
- hsa-miR-1269a
- hsa-miR-4307
- hsa-miR-501-3p
- hsa-miR-126-3p
- hsa-miR-944
- hsa-miR-639
- hsa-miR-1184
- hsa-miR-1915-3p
- hsa-miR-124-3p
- hsa-miR-3130-3p
- hsa-miR-590-3p
- hsa-miR-27a-3p
- hsa-miR-744-3p
- hsa-miR-551b-3p
- hsa-miR-1251-5p
- hsa-miR-17-3p
- hsa-miR-1178-3p
- hsa-miR-891b
- hsa-miR-517c-3p
- hsa-miR-27b-3p
